DGIdb Drug Targets 2026
Organism: Homo sapiens
Source: Harmonizome
Sets of proteins targeted by drugs by data aggregation

CA9, CA2, CA1, HDAC8, HDAC3 (COMPOUND 11 [PMID: 41150938])
OPRM1 (TRAMADOL HYDROCHLORIDE)
SLCO1B3, SLCO1B1 ([3H]ESTRADIOL-17Β-GLUCURONIDE)
TNFRSF4 (MEDI-6469)
CA9 (CG250 111IN)
NPY2R (NPY-(20-36) (PIG))
HTR4 (TD-2749)
EHMT1, EHMT2 (MS8709)
GHSR ([D-ARG1,D-PHE5,D-TRP7,9,LEU11]SUBSTANCE P)
CDK8 (COMPOUND 20 [BERGERON ET AL., 2016])
EEF2, IL2RA (LMB-2)
F7 (EPTACOG BETA (ACTIVATED))
MCHR1 (COMPOUND 17 [PMID: 17125263])
IL1B, HLA-DRB1 (CANAKINUMAB)
CXCR4 (CXCL12Γ)
GBA1 (AFEGOSTAT)
MMP11 (COMPOUND 10 [PMID: 18790648])
FPR2 (PRP106-126)
SENP8 (ST074946)
GPR119 (COMPOUND 29A [PMID: 21444206])
RHAG ([14C]METHYLAMINE)
SSTR1 (DES-ALA1,2,5-[D-TRP8,IAMP9]SRIF)
MAST3, MAPK8 (COMPOUND 35 [PMID: 23916259])
GLP1R (PYROXAMINE MALEATE)
IGF1R, INSR, CYP3A4 (BMS-536924)
GLP1R (GLP-1)
KDM1A (GSK-LSD1)
SLC16A1 (COMPOUND 30 [PMID: 16455256])
G6PD (TRIMETHOPRIM-SULFAMETHOXAZOLE)
MCHR2, MCHR1 ([PHE13,TYR19]MCH)
